Organism: Homo sapiens
Source: Harmonizome dataset Pathway Commons Protein-Protein Interactions
Set type: interacting protein
Association: protein-protein associations from low-throughput or high-throughput protein-protein interaction data
Measurement: association by data aggregation

Genes (65):
- SOS2 (SOS Ras/Rho guanine nucleotide exchange factor 2)
- MET (MET proto-oncogene, receptor tyrosine kinase)
- RAP2A (RAP2A, member of RAS oncogene family)
- ABL1 (ABL proto-oncogene 1, non-receptor tyrosine kinase)
- RAP1B (RAP1B, member of RAS oncogene family)
- GAB2 (GRB2 associated binding protein 2)
- EDC4 (enhancer of mRNA decapping 4)
- GAB1 (GRB2 associated binding protein 1)
- FYN (FYN proto-oncogene, Src family tyrosine kinase)
- RRAS2 (RAS related 2)
- MAP4K5 (mitogen-activated protein kinase kinase kinase kinase 5)
- PIK3R1 (phosphoinositide-3-kinase regulatory subunit 1)
- NEDD9 (neural precursor cell expressed, developmentally down-regulated 9)
- PIK3R3 (phosphoinositide-3-kinase regulatory subunit 3)
- UBASH3B (ubiquitin associated and SH3 domain containing B)
- EGFR (epidermal growth factor receptor)
- SRC (SRC proto-oncogene, non-receptor tyrosine kinase)
- NTRK1 (neurotrophic receptor tyrosine kinase 1)
- NGF (nerve growth factor)
- NCK1 (NCK adaptor protein 1)
- PTK2 (protein tyrosine kinase 2)
- PTPN11 (protein tyrosine phosphatase non-receptor type 11)
- CBLB (Cbl proto-oncogene B)
- FRS2 (fibroblast growth factor receptor substrate 2)
- GRB2 (growth factor receptor bound protein 2)
- CBL (Cbl proto-oncogene)
- PDGFRA (platelet derived growth factor receptor alpha)
- INPPL1 (inositol polyphosphate phosphatase like 1)
- CASS4 (Cas scaffold protein family member 4)
- DDX6 (DEAD-box helicase 6)
- SLC20A1 (solute carrier family 20 member 1)
- RAP1GAP (RAP1 GTPase activating protein)
- VLDLR (very low density lipoprotein receptor)
- AP2A1 (adaptor related protein complex 2 subunit alpha 1)
- AP2M1 (adaptor related protein complex 2 subunit mu 1)
- PRKD1 (protein kinase D1)
- MBIP (MAP3K12 binding inhibitory protein 1)
- SHC1 (SHC adaptor protein 1)
- ATXN1 (ataxin 1)
- EPS15 (epidermal growth factor receptor pathway substrate 15)
- TTBK2 (tau tubulin kinase 2)
- RAP1A (RAP1A, member of RAS oncogene family)
- RAP2B (RAP2B, member of RAS oncogene family)
- BRAF (B-Raf proto-oncogene, serine/threonine kinase)
- ABL2 (ABL proto-oncogene 2, non-receptor tyrosine kinase)
- RPS15 (ribosomal protein S15)
- HCK (HCK proto-oncogene, Src family tyrosine kinase)
- HGF (hepatocyte growth factor)
- AGO2 (argonaute RISC catalytic component 2)
- DOCK1 (dedicator of cytokinesis 1)
- CRKL (CRK like proto-oncogene, adaptor protein)
- UBC (ubiquitin C)
- RELN (reelin)
- BCAR1 (BCAR1 scaffold protein, Cas family member)
- LRP8 (LDL receptor related protein 8)
- ASAP3 (ArfGAP with SH3 domain, ankyrin repeat and PH domain 3)
- PIK3R2 (phosphoinositide-3-kinase regulatory subunit 2)
- AGO1 (argonaute RISC component 1)
- UBASH3A (ubiquitin associated and SH3 domain containing A)
- RAP2C (RAP2C, member of RAS oncogene family)
- CRK (CRK proto-oncogene, adaptor protein)
- RHOQ (ras homolog family member Q)
- HRAS (HRas proto-oncogene, GTPase)
- SOS1 (SOS Ras/Rac guanine nucleotide exchange factor 1)
- YES1 (YES proto-oncogene 1, Src family tyrosine kinase)

Gene set: RAPGEF1
Rap guanine nucleotide exchange factor (GEF) 1. This gene encodes a human guanine nucleotide exchange factor. It transduces signals from CRK by binding the SH3 domain of CRK, and activating several members of the Ras family of GTPases. This signaling cascade that may be involved in apoptosis, integrin-mediated signal transduction, and cell transformation. Several alternatively spliced transcript variants of this gene have been described, but the full-length nature of some variants has not been determined. [provided by RefSeq, Jul 2008] (NCBI Entrez Gene Database, 2889)
Link: http://www.ncbi.nlm.nih.gov/gene/2889
